Disease: megalencephalic leukoencephalopathy with subcortical cysts 4, remitting
Species: Homo sapiens
Database: GenCC gene-disease validity submissions
Identifier: MONDO:0957534

Genes (1):
- AQP4 (aquaporin 4): limited (autosomal recessive, Ambry Genetics); moderate (autosomal recessive, PanelApp Australia) PMID:37143309
